microRNA set: Arrhythmogenic right ventricular cardiomyopathy
Species: Homo sapiens
Database: miEAA, MNDR precursor

microRNAs (2):
hsa-mir-21 hsa-mir-135b
